# associated interstitium of capillary loop renal corpuscle

Organism: Mus musculus
Source: Alliance of Genome Resources curated wild-type expression
Aspect: anatomical structure

Genes expressed here (9):
- Baz2a (bromodomain adjacent to zinc finger domain, 2A): (TS23, RNA in situ)
- Col16a1 (collagen, type XVI, alpha 1): (TS23, RNA in situ)
- Csrp1 (cysteine and glycine-rich protein 1): (TS23, RNA in situ)
- Emilin1 (elastin microfibril interfacer 1): (TS23, RNA in situ)
- Heyl (hairy/enhancer-of-split related with YRPW motif-like): (TS23, RNA in situ)
- Hopx (HOP homeobox): (TS23, RNA in situ)
- Id3 (inhibitor of DNA binding 3): (TS23, RNA in situ)
- Ptn (pleiotrophin): (TS23, RNA in situ)
- Rgs5 (regulator of G-protein signaling 5): (TS23, RNA in situ)

Identifier: EMAPA:27776
Parent terms: part of capillary loop renal corpuscle; part of renal interstitium
